# mitophagy

Organism: Xenopus tropicalis
Source: Gene Ontology annotations
Aspect: biological process
Evidence codes: IBA biological aspect of ancestor; IEA electronic annotation

The selective autophagy process in which a mitochondrion is degraded by macroautophagy.

Genes annotated directly (3):
- nipsnap3a (nipsnap homolog 3A): acts upstream of or within, IEA
- nipsnap2 (nipsnap homolog 2): acts upstream of or within, IEA
- nipsnap1 (nipsnap homolog 1): acts upstream of or within, IEA

Genes annotated directly: involved in, IBA (29):
- ambra1 (autophagy/beclin-1 regulator 1)
- atg10 (autophagy related 10)
- atg13 (autophagy related 13)
- atg14 (autophagy related 14)
- atg4a (autophagy related 4A cysteine peptidase)
- atg4b (autophagy related 4B, cysteine peptidase)
- atg4c (autophagy related 4C, cysteine peptidase)
- atg4d (autophagy related 4D, cysteine peptidase)
- atg5 (autophagy related 5)
- atg7 (autophagy related 7)
- atg9a (autophagy related 9A)
- atg9b (autophagy related 9B)
- becn1 (beclin 1, autophagy related)
- bnip3 (BCL2/adenovirus E1B 19kDa interacting protein 3)
- gabarap (GABA(A) receptor-associated protein)
- gabarapl1 (GABA(A) receptor-associated protein like 1)
- gabarapl2 (GABA(A) receptor-associated protein like 2)
- LOC100496229 (microtubule-associated proteins 1A/1B light chain 3C)
- lrba (LPS-responsive vesicle trafficking, beach and anchor containing)
- map1lc3a (microtubule associated protein 1 light chain 3 alpha)
- map1lc3b (microtubule associated protein 1 light chain 3 beta)
- map1lc3c (microtubule associated protein 1 light chain 3 gamma)
- snx30 (sorting nexin family member 30)
- snx7 (sorting nexin 7)
- sqstm1 (sequestosome 1)
- stk35 (serine/threonine kinase 35)
- ulk1 (unc-51 like autophagy activating kinase 1)
- ulk2 (unc-51 like autophagy activating kinase 2)
- ulk3 (unc-51 like kinase 3)

Identifier: GO:0000423
Synonyms: macromitophagy
Parent terms: is a autophagy of mitochondrion; is a macroautophagy
